Organism: Saccharomyces cerevisiae S288C
Source: Gene Ontology annotations
Aspect: molecular function
Evidence codes: IBA biological aspect of ancestor; IDA direct assay; IMP mutant phenotype; IPI physical interaction

Genes annotated directly (9):
- SRB5 (Srb5p): enables, IDA (part of cellular response to heat; has input SSA4) PMID:23447536; IDA (part of cellular response to heat; has input ZPR1) PMID:23447536; IDA (part of cellular response to heat; has input HSP104) PMID:23447536; IDA (part of cellular response to heat; has input HSP82) PMID:23447536
- TOA1 (transcription initiation factor IIA large subunit): enables, IMP PMID:8610010; IBA
- MED4 (Med4p): enables, IDA (part of cellular response to heat; has input SSA4) PMID:23447536; IDA (part of cellular response to heat; has input ZPR1) PMID:23447536; IDA (part of cellular response to heat; has input HSP104) PMID:23447536; IDA (part of cellular response to heat; has input HSP82) PMID:23447536
- PGD1 (Pgd1p): enables, IDA (part of cellular response to heat; has input SSA4) PMID:23447536; IDA (part of cellular response to heat; has input ZPR1) PMID:23447536; IDA (part of cellular response to heat; has input HSP104) PMID:23447536; IDA (part of cellular response to heat; has input HSP82) PMID:23447536
- TOA2 (transcription initiation factor IIA subunit gamma): enables, IMP PMID:8610010
- SRB4 (Srb4p): enables, IDA (part of cellular response to heat; has input SSA4) PMID:23447536; IDA (part of cellular response to heat; has input ZPR1) PMID:23447536; IDA (part of cellular response to heat; has input HSP104) PMID:23447536; IDA (part of cellular response to heat; has input HSP82) PMID:23447536
- SPT15 (TATA-binding protein): enables, IDA PMID:2677740; IMP PMID:8610010
- SSN8 (cyclin-dependent protein serine/threonine kinase regulator SSN8): enables, IDA (part of cellular response to heat; has input SSA4) PMID:23447536; IDA (part of cellular response to heat; has input ZPR1) PMID:23447536; IDA (part of cellular response to heat; has input HSP104) PMID:23447536; IDA (part of cellular response to heat; has input HSP82) PMID:23447536
- RIF1 (DNA-binding protein RIF1): enables, IDA PMID:30104203

Complexes and other annotated entities (1):
- Negative cofactor 2 transcriptional regulator complex: enables, IPI PMID:11283253

GO term: RNA polymerase II core promoter sequence-specific DNA binding
Binding to a DNA sequence that is part of the core promoter of a RNA polymerase II-transcribed gene.
Identifier: GO:0000979
Parent terms: is a RNA polymerase II transcription regulatory region sequence-specific DNA binding; is a core promoter sequence-specific DNA binding
